# axon regeneration (GO:0031103)

Organism: Caenorhabditis elegans
Source: WormEnrichr library GO Biological Process GeneRIF Predicted zscore
Set type: genes predicted for the term from their co-expression with genes already linked to it

Genes (200):
abts-3, acy-1, acy-3, aex-3, akap-1, apa-2, atgp-1, B0198.3, bam-2, bug-1, C11E4.6, C26D10.6, C34F6.10, camt-1, cca-1, ccb-1, cdh-1, cdk-14, cest-19, cfi-1, che-12, che-3, ckr-2, cla-1, clc-8,
clip-1, cpna-5, ctbp-1, daf-5, ddr-1, dep-1, dgk-1, dgk-3, dgk-5, DH11.5, dip-2, dkf-2, dnbp-1, dop-5, dyc-1, dyn-1, dys-1, egl-10, egl-19, egl-2, egl-30, egl-44, egl-8, exc-5, exc-7,
F07C6.4, F10E7.9, F26F12.3, F28C1.3, F28E10.1, F32B5.7, F43B10.1, F54E4.3, fln-2, fmil-1, frm-3, frm-7, gbb-1, gfrl-1, gpa-7, gpb-1, gpcp-1, grk-2, H10E21.5, H11E01.3, hda-4, hif-1, hlb-1, hlh-30, ida-1,
ilcr-1, inx-1, jac-1, jip-1, jnk-1, jph-1, K05F1.6, K09F5.6, kcc-2, kcnl-1, kin-1, kin-2, kin-29, klc-2, klp-4, lad-2, lev-10, lfi-1, lgc-39, lin-14, lin-2, lin-59, madd-2, magi-1, mapk-15,
marc-5, max-1, mca-3, mfsd-6, mgl-2, mig-38, mig-39, miz-1, mlk-1, mpz-1, mrp-1, nca-2, nep-11, nep-21, nhr-1, nhr-3, nhr-88, nlr-1, nrx-1, olrn-1, pac-1, par-1, pde-4, pitp-1, plc-1,
plx-1, plx-2, ptl-1, ptp-1, ptp-3, qui-1, rbc-1, rbf-1, rgs-6, rig-3, rimb-1, rpm-1, rpy-1, sad-1, sem-4, shn-1, sipa-1, slo-1, sma-9, spc-1, spv-1, sup-37, syd-1, syg-1, T04C9.1,
T13H5.1, T23F2.2, T28D6.4, T28D6.5, tax-6, toe-4, tom-1, tpa-1, trk-1, tub-2, twk-2, unc-10, unc-103, unc-104, unc-13, unc-14, unc-16, unc-18, unc-2, unc-33, unc-36, unc-41, unc-43, unc-44, unc-53,
unc-68, unc-7, unc-70, unc-73, unc-77, unc-79, unc-80, unc-82, unc-83, unc-9, vhp-1, W03G11.4, W06H8.6, wdfy-3, wdr-62, Y43F8C.3, Y54G2A.26, Y64G10A.7, Y73F8A.5, zag-1, zfh-2, zfp-1, ZK265.7, ZK287.1, zoo-1
